# negative regulation of glucocorticoid secretion

Organism: Homo sapiens
Source: Gene Ontology annotations
Aspect: biological process
Evidence codes: IEA electronic annotation

Any process that stops, prevents or reduces the frequency, rate or extent of glucocorticoid secretion.

Genes annotated directly (2):
- CRY1 (cryptochrome circadian regulator 1): involved in, IEA
- CRY2 (cryptochrome circadian regulator 2): involved in, IEA

Further genes annotated to more specific terms (1):
- TSPO (translocator protein)

Identifier: GO:2000850
Parent terms: is a negative regulation of corticosteroid hormone secretion; is a regulation of glucocorticoid secretion
Regulates: negatively regulates glucocorticoid secretion
Child terms with annotated genes: negative regulation of corticosterone secretion (1)
